Organism: Homo sapiens
Source: Harmonizome dataset TISSUES Text-mining Tissue Protein Expression Evidence Scores
Set type: tissue
Association: protein-tissue associations from automated text-mining of biomedical literature
Measurement: association by text-mining

Genes (33):
- PUS3 (pseudouridine synthase 3)
- MUC5B (mucin 5B, oligomeric mucus/gel-forming)
- PHF13 (PHD finger protein 13)
- NANS (N-acetylneuraminate synthase)
- SLC25A1 (solute carrier family 25 member 1)
- PRSS50 (serine protease 50)
- MUC2 (mucin 2, oligomeric mucus/gel-forming)
- MUC7 (mucin 7, secreted)
- MUC16 (mucin 16, cell surface associated)
- NAGA (alpha-N-acetylgalactosaminidase)
- CHPF (chondroitin polymerizing factor)
- DMBT1 (deleted in malignant brain tumors 1)
- TBK1 (TANK binding kinase 1)
- YME1L1 (YME1 like 1 ATPase)
- MUC4 (mucin 4, cell surface associated)
- LTF (lactotransferrin)
- MGP (matrix Gla protein)
- MTR (5-methyltetrahydrofolate-homocysteine methyltransferase)
- ELANE (elastase, neutrophil expressed)
- MMP12 (matrix metallopeptidase 12)
- AREG (amphiregulin)
- UGT1A3 (UDP glucuronosyltransferase family 1 member A3)
- LGALS7 (galectin 7)
- UGT1A7 (UDP glucuronosyltransferase family 1 member A7)
- UGT1A10 (UDP glucuronosyltransferase family 1 member A10)
- UGT1A8 (UDP glucuronosyltransferase family 1 member A8)
- UGT1A5 (UDP glucuronosyltransferase family 1 member A5)
- UGT1A4 (UDP glucuronosyltransferase family 1 member A4)
- UGT1A9 (UDP glucuronosyltransferase family 1 member A9)
- LYZ (lysozyme)
- UGT1A1 (UDP glucuronosyltransferase family 1 member A1)
- MUC1 (mucin 1, cell surface associated)
- CFTR (CF transmembrane conductance regulator)

Gene set: respiratory mucus
